# negative regulation of neutrophil chemotaxis

Organism: Mus musculus
Source: Gene Ontology annotations
Aspect: biological process
Evidence codes: IEA electronic annotation; ISO sequence orthology; ISS sequence or structural similarity

Any process that decreases the frequency, rate, or extent of neutrophil chemotaxis. Neutrophil chemotaxis is the directed movement of a neutrophil cell, the most numerous polymorphonuclear leukocyte found in the blood, in response to an external stimulus, usually an infection or wounding.

Genes annotated directly (4):
- C5ar2 (complement component 5a receptor 2): involved in, ISS; ISO
- Tnfaip6 (tumor necrosis factor alpha induced protein 6): involved in, ISS; IEA; ISO
- Dpp4 (dipeptidylpeptidase 4): involved in, IEA; ISO
- Slit2 (slit guidance ligand 2): involved in, IEA; ISO

Identifier: GO:0090024
Parent terms: is a negative regulation of granulocyte chemotaxis; is a regulation of neutrophil chemotaxis; is a negative regulation of neutrophil migration
Regulates: negatively regulates neutrophil chemotaxis
